Organism: Homo sapiens
Source: miEAA, GO Annotations indirect mature

microRNAs (613):
hsa-miR-1226-5p, hsa-miR-6809-3p, hsa-miR-6875-5p, hsa-miR-548h-3p, hsa-miR-3689a-3p, hsa-miR-513b-5p, hsa-let-7g-5p, hsa-miR-3662, hsa-miR-1343-3p, hsa-miR-4324, hsa-miR-1224-3p, hsa-miR-7703, hsa-miR-5681a, hsa-miR-103b, hsa-miR-302b-5p, hsa-miR-137-3p, hsa-miR-378a-5p, hsa-miR-526b-3p, hsa-miR-548ah-3p, hsa-miR-4275, hsa-miR-1234-3p, hsa-miR-3664-5p, hsa-miR-1200, hsa-miR-504-5p, hsa-miR-181b-2-3p,
hsa-miR-4638-5p, hsa-miR-6717-5p, hsa-miR-9-3p, hsa-miR-6869-5p, hsa-miR-2682-3p, hsa-miR-4719, hsa-miR-548ae-3p, hsa-miR-24-3p, hsa-miR-125a-5p, hsa-miR-4798-5p, hsa-miR-3127-5p, hsa-miR-512-3p, hsa-miR-27a-3p, hsa-miR-6780a-5p, hsa-miR-4252, hsa-miR-4436a, hsa-miR-4763-3p, hsa-miR-6499-3p, hsa-miR-129-5p, hsa-miR-223-5p, hsa-miR-4705, hsa-miR-6892-3p, hsa-miR-4499, hsa-miR-7977, hsa-miR-3672,
hsa-miR-3202, hsa-miR-6511a-3p, hsa-miR-1343-5p, hsa-miR-612, hsa-miR-3151-5p, hsa-miR-5189-5p, hsa-miR-3187-5p, hsa-miR-101-5p, hsa-miR-6513-3p, hsa-miR-4728-5p, hsa-miR-6760-3p, hsa-miR-6763-5p, hsa-miR-6833-3p, hsa-miR-302b-3p, hsa-miR-92b-3p, hsa-miR-4433b-3p, hsa-miR-3614-3p, hsa-miR-3658, hsa-miR-1307-3p, hsa-miR-3663-5p, hsa-miR-4726-3p, hsa-miR-324-5p, hsa-miR-3190-5p, hsa-miR-297, hsa-miR-3064-3p,
hsa-miR-152-5p, hsa-miR-6769b-5p, hsa-miR-155-5p, hsa-miR-4439, hsa-miR-218-5p, hsa-miR-6791-3p, hsa-miR-15b-5p, hsa-miR-4659a-3p, hsa-miR-1208, hsa-miR-154-5p, hsa-miR-4485-5p, hsa-miR-4731-5p, hsa-miR-5787, hsa-miR-6769a-5p, hsa-miR-6506-5p, hsa-miR-6893-5p, hsa-miR-8089, hsa-miR-3179, hsa-miR-6511b-3p, hsa-miR-6792-3p, hsa-miR-1324, hsa-miR-6515-3p, hsa-miR-4284, hsa-miR-766-3p, hsa-miR-153-3p,
hsa-miR-6782-5p, hsa-miR-450b-5p, hsa-miR-664b-3p, hsa-miR-130b-3p, hsa-miR-585-5p, hsa-miR-6812-5p, hsa-miR-6867-5p, hsa-miR-629-3p, hsa-miR-3126-5p, hsa-miR-301b-3p, hsa-miR-6726-3p, hsa-miR-6759-3p, hsa-miR-486-3p, hsa-miR-146a-5p, hsa-miR-5589-5p, hsa-miR-940, hsa-miR-1304-3p, hsa-miR-3187-3p, hsa-miR-6843-3p, hsa-miR-520d-3p, hsa-miR-18a-3p, hsa-let-7f-5p, hsa-miR-92a-3p, hsa-miR-3136-5p, hsa-miR-3666,
hsa-miR-4460, hsa-miR-548g-3p, hsa-miR-637, hsa-miR-4513, hsa-miR-619-5p, hsa-miR-6744-3p, hsa-miR-181b-5p, hsa-miR-877-3p, hsa-miR-519d-3p, hsa-miR-20b-5p, hsa-miR-6873-5p, hsa-miR-642a-5p, hsa-miR-3918, hsa-miR-374c-3p, hsa-miR-6720-5p, hsa-miR-608, hsa-let-7c-5p, hsa-miR-668-3p, hsa-miR-6834-5p, hsa-miR-191-3p, hsa-miR-548aq-3p, hsa-miR-6798-5p, hsa-miR-10a-5p, hsa-miR-150-5p, hsa-miR-4446-3p,
hsa-miR-4755-3p, hsa-miR-340-3p, hsa-miR-4744, hsa-miR-16-1-3p, hsa-miR-320a-3p, hsa-miR-181b-3p, hsa-miR-302e, hsa-miR-6855-3p, hsa-miR-520a-3p, hsa-miR-125b-5p, hsa-miR-508-5p, hsa-miR-4761-3p, hsa-miR-579-3p, hsa-miR-4668-5p, hsa-miR-6890-5p, hsa-miR-6858-3p, hsa-miR-4420, hsa-miR-193b-3p, hsa-let-7d-5p, hsa-miR-409-3p, hsa-miR-1229-3p, hsa-miR-155-3p, hsa-miR-4537, hsa-miR-574-5p, hsa-miR-590-3p,
hsa-miR-216a-5p, hsa-miR-942-5p, hsa-miR-4735-5p, hsa-miR-561-3p, hsa-miR-527, hsa-miR-548a-3p, hsa-miR-6801-5p, hsa-miR-762, hsa-miR-148b-3p, hsa-miR-1275, hsa-miR-3680-3p, hsa-miR-1273h-5p, hsa-miR-4778-3p, hsa-miR-5693, hsa-miR-1207-5p, hsa-miR-1288-5p, hsa-miR-4717-3p, hsa-miR-548aw, hsa-miR-887-5p, hsa-miR-6824-5p, hsa-miR-4723-5p, hsa-miR-6809-5p, hsa-miR-588, hsa-miR-6825-5p, hsa-miR-1976,
hsa-miR-4703-3p, hsa-miR-3155b, hsa-miR-4777-3p, hsa-miR-503-5p, hsa-miR-548e-5p, hsa-miR-203a-3p, hsa-miR-181a-2-3p, hsa-miR-3674, hsa-miR-6779-5p, hsa-miR-5683, hsa-miR-23b-5p, hsa-miR-6881-3p, hsa-miR-548z, hsa-miR-30c-1-3p, hsa-miR-320b, hsa-miR-4699-3p, hsa-miR-4505, hsa-miR-3152-5p, hsa-miR-21-5p, hsa-miR-4667-5p, hsa-miR-122-3p, hsa-miR-9-5p, hsa-miR-329-3p, hsa-miR-548j-3p, hsa-miR-4712-3p,
hsa-miR-212-5p, hsa-miR-106a-3p, hsa-miR-6854-5p, hsa-miR-3182, hsa-miR-7152-5p, hsa-miR-4454, hsa-miR-640, hsa-miR-1249-5p, hsa-miR-200a-3p, hsa-miR-8084, hsa-miR-6764-5p, hsa-miR-6862-5p, hsa-miR-5698, hsa-miR-5587-5p, hsa-miR-939-3p, hsa-miR-498-5p, hsa-miR-205-5p, hsa-miR-1468-5p, hsa-miR-92a-2-5p, hsa-miR-367-5p, hsa-miR-7845-5p, hsa-miR-3155a, hsa-miR-365a-5p, hsa-miR-502-3p, hsa-miR-548x-3p,
hsa-miR-652-3p, hsa-miR-6836-3p, hsa-miR-891b, hsa-miR-26a-5p, hsa-miR-6781-3p, hsa-miR-6072, hsa-miR-4684-5p, hsa-miR-3177-5p, hsa-miR-99b-3p, hsa-miR-6131, hsa-miR-744-5p, hsa-miR-4510, hsa-miR-373-3p, hsa-miR-520g-3p, hsa-miR-16-5p, hsa-let-7b-5p, hsa-miR-324-3p, hsa-miR-548av-3p, hsa-miR-3934-5p, hsa-miR-544b, hsa-miR-1237-3p, hsa-miR-425-3p, hsa-miR-4673, hsa-miR-4742-3p, hsa-miR-4635,
hsa-miR-6857-3p, hsa-miR-532-5p, hsa-miR-134-5p, hsa-miR-3118, hsa-miR-7161-5p, hsa-miR-331-3p, hsa-miR-6130, hsa-miR-452-3p, hsa-miR-6734-5p, hsa-miR-377-5p, hsa-miR-6501-5p, hsa-miR-9500, hsa-miR-181d-5p, hsa-miR-4295, hsa-miR-495-3p, hsa-miR-30b-3p, hsa-miR-4676-5p, hsa-miR-130a-3p, hsa-miR-4665-5p, hsa-miR-5003-3p, hsa-let-7a-2-3p, hsa-miR-764, hsa-miR-660-3p, hsa-miR-5688, hsa-miR-128-3p,
hsa-miR-6753-5p, hsa-miR-6790-3p, hsa-miR-6827-3p, hsa-miR-4659b-3p, hsa-miR-8065, hsa-miR-5089-5p, hsa-miR-6848-3p, hsa-miR-4793-5p, hsa-miR-888-3p, hsa-miR-628-5p, hsa-miR-5010-5p, hsa-miR-4766-5p, hsa-miR-6086, hsa-miR-6819-5p, hsa-miR-520c-3p, hsa-miR-6821-3p, hsa-miR-152-3p, hsa-miR-6737-5p, hsa-miR-199a-3p, hsa-miR-6747-3p, hsa-miR-365b-3p, hsa-miR-4294, hsa-miR-6766-5p, hsa-miR-4698, hsa-miR-4524b-3p,
hsa-miR-4651, hsa-miR-3175, hsa-miR-4742-5p, hsa-let-7g-3p, hsa-miR-5571-5p, hsa-miR-367-3p, hsa-miR-17-5p, hsa-miR-548ar-3p, hsa-miR-1294, hsa-miR-25-3p, hsa-miR-8053, hsa-miR-6727-3p, hsa-miR-365b-5p, hsa-miR-6787-3p, hsa-miR-4452, hsa-miR-605-3p, hsa-miR-6077, hsa-miR-507, hsa-miR-335-3p, hsa-miR-1468-3p, hsa-miR-302c-3p, hsa-miR-3166, hsa-miR-224-5p, hsa-miR-3194-5p, hsa-miR-6891-3p,
hsa-miR-595, hsa-miR-3157-5p, hsa-miR-6129, hsa-let-7a-5p, hsa-miR-6852-5p, hsa-miR-3941, hsa-miR-6829-3p, hsa-miR-214-3p, hsa-miR-4278, hsa-miR-4458, hsa-miR-520h, hsa-miR-32-5p, hsa-miR-105-5p, hsa-miR-5696, hsa-miR-6788-5p, hsa-miR-6747-5p, hsa-miR-4455, hsa-miR-6876-5p, hsa-miR-219a-1-3p, hsa-miR-4500, hsa-miR-4715-3p, hsa-miR-153-5p, hsa-miR-125a-3p, hsa-miR-124-3p, hsa-miR-181a-5p,
hsa-miR-7113-3p, hsa-miR-4498, hsa-miR-6875-3p, hsa-miR-4710, hsa-miR-3163, hsa-miR-365a-3p, hsa-miR-548aj-3p, hsa-miR-338-3p, hsa-miR-8052, hsa-miR-6746-5p, hsa-miR-6736-3p, hsa-miR-630, hsa-miR-557, hsa-miR-520b-3p, hsa-miR-19b-3p, hsa-miR-648, hsa-miR-3689c, hsa-miR-6870-3p, hsa-miR-484, hsa-miR-654-5p, hsa-miR-4746-3p, hsa-miR-6789-5p, hsa-miR-6831-3p, hsa-miR-4727-3p, hsa-miR-3714,
hsa-miR-1-3p, hsa-miR-873-3p, hsa-miR-4722-3p, hsa-miR-142-3p, hsa-miR-1915-3p, hsa-miR-146b-5p, hsa-miR-4757-5p, hsa-miR-758-3p, hsa-miR-19a-3p, hsa-miR-7159-3p, hsa-miR-3689b-3p, hsa-let-7i-5p, hsa-miR-4707-3p, hsa-miR-1228-3p, hsa-miR-3174, hsa-miR-3137, hsa-miR-4287, hsa-miR-615-3p, hsa-miR-34a-5p, hsa-miR-186-3p, hsa-miR-106b-5p, hsa-miR-4768-5p, hsa-miR-196a-3p, hsa-miR-5000-3p, hsa-miR-4775,
hsa-miR-122-5p, hsa-miR-4522, hsa-miR-30c-5p, hsa-miR-4429, hsa-miR-302a-3p, hsa-miR-1297, hsa-miR-383-5p, hsa-miR-372-3p, hsa-miR-4446-5p, hsa-miR-548am-3p, hsa-miR-4468, hsa-miR-3074-5p, hsa-miR-4738-3p, hsa-miR-7106-5p, hsa-miR-4423-5p, hsa-miR-4700-5p, hsa-miR-548ac, hsa-miR-100-5p, hsa-miR-4680-3p, hsa-miR-603, hsa-miR-8055, hsa-miR-6883-5p, hsa-miR-4509, hsa-miR-6756-5p, hsa-miR-4424,
hsa-miR-20a-5p, hsa-miR-6885-3p, hsa-miR-642b-3p, hsa-miR-93-5p, hsa-miR-320d, hsa-miR-1247-3p, hsa-miR-6732-3p, hsa-miR-4701-5p, hsa-miR-6820-3p, hsa-miR-203b-3p, hsa-miR-423-5p, hsa-miR-2276-5p, hsa-miR-5196-3p, hsa-miR-302d-5p, hsa-miR-1248, hsa-miR-345-5p, hsa-miR-6741-3p, hsa-miR-363-3p, hsa-miR-6860, hsa-miR-148a-3p, hsa-miR-15a-5p, hsa-miR-4762-5p, hsa-miR-511-3p, hsa-miR-643, hsa-miR-8485,
hsa-miR-548az-3p, hsa-miR-4492, hsa-miR-6868-3p, hsa-miR-5001-5p, hsa-miR-6757-3p, hsa-miR-7-5p, hsa-miR-4664-5p, hsa-miR-541-3p, hsa-miR-362-3p, hsa-miR-1267, hsa-miR-4489, hsa-miR-4643, hsa-miR-23a-5p, hsa-miR-7158-3p, hsa-miR-4482-3p, hsa-miR-1183, hsa-miR-526b-5p, hsa-miR-98-5p, hsa-miR-520e-3p, hsa-miR-670-3p, hsa-miR-320c, hsa-miR-302d-3p, hsa-miR-1250-3p, hsa-miR-744-3p, hsa-miR-6132,
hsa-miR-1285-3p, hsa-miR-5190, hsa-miR-29b-3p, hsa-miR-4691-5p, hsa-miR-3150a-3p, hsa-miR-3614-5p, hsa-miR-501-3p, hsa-miR-5001-3p, hsa-miR-383-3p, hsa-miR-6773-3p, hsa-miR-4774-3p, hsa-miR-185-3p, hsa-miR-4279, hsa-miR-1911-3p, hsa-miR-145-5p, hsa-miR-5589-3p, hsa-miR-4303, hsa-miR-6127, hsa-miR-3199, hsa-miR-4435, hsa-miR-4325, hsa-miR-4456, hsa-miR-141-3p, hsa-miR-6799-5p, hsa-miR-4465,
hsa-miR-6749-3p, hsa-miR-6890-3p, hsa-miR-3677-5p, hsa-miR-30c-2-3p, hsa-miR-6808-5p, hsa-miR-548u, hsa-miR-876-5p, hsa-miR-548f-3p, hsa-miR-6836-5p, hsa-miR-575, hsa-miR-342-5p, hsa-miR-6771-3p, hsa-miR-197-3p, hsa-miR-4733-3p, hsa-miR-4469, hsa-miR-6133, hsa-miR-4740-3p, hsa-miR-215-3p, hsa-miR-6840-3p, hsa-miR-6870-5p, hsa-miR-7107-5p, hsa-miR-141-5p, hsa-miR-4682, hsa-miR-6771-5p, hsa-miR-3164,
hsa-miR-6778-3p, hsa-miR-6783-3p, hsa-miR-542-3p, hsa-miR-6878-3p, hsa-miR-335-5p, hsa-miR-518a-5p, hsa-miR-4524a-3p, hsa-miR-661, hsa-miR-26b-5p, hsa-let-7e-5p, hsa-miR-1249-3p, hsa-miR-6807-5p, hsa-miR-6867-3p, hsa-miR-3152-3p, hsa-miR-4685-3p, hsa-miR-486-5p, hsa-miR-106a-5p, hsa-miR-8086, hsa-miR-199a-5p, hsa-miR-195-5p, hsa-miR-6797-5p, hsa-miR-4680-5p, hsa-miR-149-3p, hsa-miR-4694-3p, hsa-miR-4525,
hsa-miR-4656, hsa-miR-6516-3p, hsa-miR-6849-3p, hsa-miR-22-3p, hsa-miR-1179, hsa-miR-301a-3p, hsa-miR-548bb-3p, hsa-miR-454-3p, hsa-miR-625-5p, hsa-miR-193a-3p, hsa-miR-1281, hsa-miR-1236-3p, hsa-miR-548d-3p, hsa-miR-6742-3p, hsa-miR-4253, hsa-miR-3167, hsa-miR-4802-3p, hsa-miR-6512-3p, hsa-miR-571, hsa-miR-548e-3p, hsa-miR-4476, hsa-miR-4772-3p, hsa-miR-7111-5p, hsa-miR-4283, hsa-miR-642a-3p,
hsa-miR-6785-5p, hsa-miR-34b-3p, hsa-miR-548s, hsa-miR-5193, hsa-miR-939-5p, hsa-miR-328-3p, hsa-miR-6864-3p, hsa-miR-1913, hsa-miR-4645-5p, hsa-miR-5586-3p, hsa-miR-143-3p, hsa-miR-567, hsa-miR-202-3p

microRNA set: positive regulation of interleukin-12 production (GO:0032735)
